# ZNF148 (zinc finger protein 148)

Organism: Homo sapiens
Source: ChIP-Atlas target genes
Method: ChIP-seq peaks within 1 kb of the transcription start site, averaged over public experiments; at most 1,000 genes are listed

Genes ranked by mean peak score (1000):
MCOLN1, DCLRE1B, AP4B1, AP2S1, CCAR2, UBE2J2, BRWD1, SDE2, RPS26, STAT6, CASC3, VDAC2, RCOR3, GPR137, STAU1, MORF4L1, CIC, UBE2L3, LRCH4, FBXO24, NRF1, ZNF76, TESMIN, MDM4, TP53BP2,
PPP2CA, PRKN, PACRG, ZNF398, CREM, PBLD, HNRNPH3, GTF2IRD2, GTF2IRD2B, TXNL1, PLEKHG2, KCTD9, CDCA2, ZFAND6, SERTAD3, GOLGA1, BAG6, CSDE1, KCNH2, YTHDF2, PHF13, PIP4P2, NBEAL2, TSLIG1, RBBP4,
KAT6A, PRRT1, PPT2, DNAJB12, SSBP2, COLEC11, AKIRIN1, ACTR3B, SUDS3, UPF2, THRAP3, KDM4A, MAPK1IP1L, ZNF565, ZNF146, EIF2D, SMARCA4, HLTF, KAT6B, TBL1X, GLUL, ZCWPW2, AZI2, PGM2L1, MRPL45,
USP16, DCTN6, FBXL20, MEMO1, DR1, ZFP1, NDUFS3, KBTBD4, KMT2B, BRPF1, HOMER3, HBP1, ATF7-NPFF, ATF7, MYLIP, MOB1B, PPP3CB, NRDC, GNAI2, SKIC2, NELFE, PAFAH1B2, MRPL24, RAD23B, OCIAD1,
ALKBH5, NFYC, DDX50, KDM3A, ATAD2, DYRK1A, SVBP, ERMAP, H4C11, ATXN7L2, COMMD9, ZMIZ2, TOB1, SOCS5, ZC3H11A, TRAPPC3, PIM1, SLBP, FAM53C, CDC25C, IRS2, VPS37D, SETDB1, HNRNPA3, DEDD,
HAPSTR1, MZF1, ORC4, MBD5, WDR1, SBNO1, FAM193A, KIF21A, NCOA6, PABPC1, KMT2E, SRRM2, KDM1A, RPLP2, EEF1A1, THBS3, MTX1, RAB5A, H4C12, EFHB, SPAG17, RHBDD2, RNF11, HBS1L, PRDX4,
YWHAH, CPEB4, ST3GAL2, CAPRIN1, EFTUD2, DNAAF19, GGNBP2, ARF4, ZBTB2, H3-3A, ZNF24, BAG3, BAZ2B, TMEM60, POU2F1, PHTF2, UBXN8, USP25, EPN1, NUCKS1, RAB1B, NFE2, EHD1, PRRC2B, FKBP8,
HNRNPH1, FAM193B, QKI, CDK12, INTS13, FGFR1OP2, LARP1, CCDC8, ENTREP3, UBE3C, METTL9, IRF2BPL, BHLHE40, HNRNPR, FASTKD4, PCIF1, MARCHF7, GMEB2, ARF5, PPM1A, RHEB, CCNI, SEPTIN2, HDLBP, EIF5,
FAM13B, TEX22, YPEL3, UTP4, DERPC, CHTF8, NUTF2, CENPT, MIER1, DNAI4, CIPC, RAC1, HMX3, SIX5, CNOT4, PPP1R14B, MED13L, WRNIP1, FNTA, BCAP29, PTPN9, CBL, FRAT2, UBQLN2, GGA1,
MAP2K2, SRSF9, DYNLL1, PRR19, PAFAH1B3, CHD8, PTPRU, CARM1, VAMP7, USPL1, HMGB1, IFRD1, USP34, SRSF10, PCBP2, ATF1, ATXN7L1, ADGRL1, RBM14-RBM4, RBM14, LAMTOR3, REPIN1, XRCC2, HPN, SCAF8,
RNF214, PCSK7, PCBP1, KLHL5, IARS2, ZBTB17, SRF, TSPAN14, OBSL1, INHA, HNRNPDL, FAM168A, ALDOA, ZNF740, GATAD2B, CSAD, C6orf89, CSF1, UIMC1, UBE2D3, OSER1, CTU1, CTSC, PEX5, AKAP10,
SMAP2, JUND, SELENOF, HS2ST1, SCN9A, DEUP1, SET, NCDN, KIAA0319L, ELOB, TBPL1, KLF4, CDK4, TMEM106B, MGAT1, CTCFL, DENND1A, SEPTIN7, WBP4, ELF1, RPS19, DOT1L, HNRNPH2, LRPAP1, MADD,
ZYX, FAM131B, CEP41, H2AC21, KANSL1, F11R, SKIL, PTMA, ARFGAP2, HERC4, ACVR2B, ZBTB37, UGP2, HNRNPF, HDAC2, HCFC2, GLT8D2, EBAG9, ARL8B, MAPRE1, ADAMTS3, TBC1D14, UBE2H, SNX27, ZNF444,
PIK3CA, PTGES3, FUCA2, UBE2I, HPCAL1, RHOT1, NSD1, NFIA, DYNLL2, MTRNR2L8, PRCD, WDR62, THAP8, CHST2, CEP85L, ZNHIT1, PLOD3, CDK19, AMD1, TNPO3, NR3C1, EIF4E, LOC101927572, ALKBH6, QTMAN,
TAMALIN, PPIG, PDE4A, JPT1, FIP1L1, GTF2I, SP7, SUMO2, RCC1, RBM38, LSS, EIF4B, PTPN2, PRAME, TRMT2A, RANBP1, MBD6, ST7, ATP11C, FCHSD2, SMG9, UBA2, CAPZB, NPAS4, HSPA8,
ZNF184, XPO1, S100A2, TM2D3, CBX8, STMN1, NEFH, LMBRD1, GLCCI1, RFX5, CPEB1, SREK1, ST3GAL3, RMI1, PRR14, HNRNPK, SNX30, BAZ1B, LSM14B, VCL, FAM3C, TMEM245, POLR2J3, ZFAND3, ZBTB26,
INTS9, HMBOX1, VWA7, BLVRB, ZSCAN30, CCDC71L, OAZ1, HNRNPA2B1, CBX3, HIVEP1, PEX10, NCAPH, SENP1, PFKM, DIAPH1, SCAF11, CALML4, ZNF524, FIZ1, USP19, NIPA1, CREBBP, SUMO3, FSD1L, MTRNR2L2,
PAXBP1, ZMPSTE24, STX2, AGRN, ZNF263, ZNF688, HNRNPU, CDKL3, PAN3, TUBB, LSM14A, KMT2C, PALS1, PBX2, BMPR1A, MATR3, USP47, SOCS2, SGF29, FAM8A1, TBP, PSMB1, E2F8, BRD3OS, UBE2E3,
KAZALD1, TBL1XR1, UBAP2, ACBD6, SENP7, BCLAF1, ZNF687, CD55, GPRASP2, ARMCX5-GPRASP2, CSK, FMNL3, KNTC1, LCOR, SCYL3, MEX3B, TNRC18, CDK9, NOL3, ASXL1, MYCBP2, HIC2, SSBP3, CDK17, MPND,
SPATS2, YPEL5, ATP2B4, P4HB, KANK2, ZC3H15, PHF3, TNIK, SMG7, C1QTNF5, GTPBP4, SUZ12, MAP2K7, PMPCA, IL33R, ENTR1, ATXN1L, MTA3, DPP8, TSC1, GFI1B, FAM222B, CKMT1B, HEXIM1, STT3B,
SKIDA1, NFAT5, EGLN2, RNF130, INPPL1, ZNF787, GRN, DSC2, FBRS, HNRNPL, PROS1, DDX23, PUM2, CKMT1A, SMAP1, PTPRA, RAB10, RCC2, LMAN2L, DMXL1, SDHA, CCDC127, PRR12, PRRC2A, RAB40C,
TMEM39B, LSM12, ETV4, DGKH, CAMTA1, MAN1A2, DRAP1, C11orf68, ELOVL6, BMI1, ZDHHC17, LTA4H, RPS6KA1, UTS2B, CCDC50, WIZ, TAF8, RPS6KC1, MTF2, TRA2B, CFL1, AIG1, ZNF148, GFUS, FTH1,
PITX1, DLX1, BCL2L1, ANKRD50, DYNLT4, NCLN, BTBD19, ZNF628, ARHGEF17, VANGL2, IRF2BP2, HMGN2, FLOT1, PPP4R2, MLF2, MGA, DDX59, SMYD2, CALCOCO1, RNF213, EIF4A1, SPIDR, DENND5B, SH3BGR, LCA5L,
ZNF512B, SHOC2, RPL5, RBM4, BBIP1, ZNRF1, PAK1, H4C9, ZNF440, ASH1L, RASSF5, SYN1, SYCN, PRKAR2B, HSPB1, RHBDD3, MSL2, EWSR1, PRKACA, SAMD4B, RAP2C, ENO1, SLC44A2, HNRNPD, CSPP1,
FEM1A, NFKB1, STK24, TFAM, AGO2, SZRD1, SYNCRIP, BCL7B, ANXA4, AAK1, NFXL1, PPIE, ZNF429, PTPN12, DHX9, SRCAP, LOC730183, OAZ2, SP1, SLC39A7, RXRB, KMT2A, USP9X, NAA38, CHD3,
ZKSCAN2, SRRT, TNRC6A, SNAP29, PI4KA, OPN3, CHML, MLLT10, RFX1, DCAF10, KLHL12, RNF138, STX5, POLD4, PCNT, C21orf58, UROD, NCKAP1, USP38, IGF2BP3, EZH2, NR2F6, HP1BP3, POGZ, PPP2R5B,
PPP5D1P, CALM3, MEIS2, GMEB1, BCAR1, PANK2, GNL3L, FAM76B, CEP57, TBC1D5, PNRC1, ILRUN, ZNF595, DOK3, PLSCR2, VPS37A, CNOT7, ARHGAP35, MARCHF8, STK32C, LRRC27, BRAF, RPS5, MSI2, CHMP7,
PTBP1, INTS3, TCF12, KEAP1, USP22, PPP2R5A, RB1CC1, PPIA, KCNJ11, INTS6, ECSIT, PSRC1, SSH1, SPRY3, ILF3, RASGRP4, FBXO46, ZBTB7B, TMEM250, TRIB1, POLE3, MIER2, C9orf43, FOXO3, WNK1,
CDC73, XPOT, HTR5A, FBXO11, CCDC102A, PKNOX1, MPC2, DCAF6, GCK, ZNF652, MAPKAPK2, TOR4A, HMGA1, MARCHF6, EP300, TEAD2, TMEM63B, MRPL14, ST3GAL4, POLE4, DSTYK, RFC1, CTNND1, CDC7, SPDYE14,
SPDYE10, FOXK1, HSPA1L, HSPA1A, CORO1C, SLC35B2, ERBIN, YY1, PGAP2, TPR, REV3L, ODR4, LUC7L3, SLC39A1, UBB, MAZ, TCF25, ZNF562, HNRNPUL1, CTSB, EIF1, OGA, UNC13D, LENG1, TMLHE,
FOS, CD63, FAF2, CMTM3, ACADM, ZKSCAN5, UBR5, PYM1, NABP1, USF2, KLF16, GRTP1, GAB1, PEAK1, HMG20A, JARID2, DENND4A, VPS29, RAD9B, ZNF282, FAM78B, NCOA3, TADA3, NQO1, ARPC4-TTLL3,
ARPC4, TRABD, STIM1, CDC42EP4, TRIM62, CLPX, C1D, TMEM87B, HPS5, GTF2H1, BRI3, STPG1, NIPAL3, RAB11A, STAU2, ACVR2A, BCR, TAB2, FSIP1, PTPRCAP, PLAGL1, NME1-NME2, NME1, SLC25A12, MUC1,
ELOVL1, KLF1, POLB, GPBP1, DDIT3, CSTF2T, ZNF414, TSPAN10, NPLOC4, SIRT5, B3GALT4, H4C1, H3C1, TANC2, CLCNKB, ATXN2, VAT1, ZBTB12, C2, ERFE, MCL1, ARID1A, ORC2, KDM5B, E2F3,
DCUN1D4, SEC63, NRARP, LRIG1, TLK2, SALL2, RNF24, CACNA1H, POU6F1, SMARCC1, ARF3, THOC2, PRR3, LTBP3, COL5A3, SMPD1, SP3, PPP6R3, ARID4A, SPPL3, ERICH2, SLC44A1, CCDC167, UBQLN1, KPNA3,
RFK, LIMS1, PAFAH1B1, PRMT1, NUCB2, SELENOT, UBAP2L, ELF2, CIMIP5, LTAP1, PXMP2, POLE, DEK, TRMT61A, DYNLT2, SAMD1, ERMARD, NPM1, DHRS3, KRIT1, ANKIB1, ZHX1-C8orf76, ZHX1, SAV1, KMT2D,
KDM2A, ATP7B, ALG11, RASSF7, LMNTD2, CELF1, PRELID3B, SHC2, ZFP62, PAFAH2, GPN3, FAM216A, RGPD2, RGPD1, GPRC5C, CYBC1, SENP6, LTBP2, LMBR1, DYNC2I1, SETD5, MCMBP, C19orf25, DDI2, YPEL1,
HIRA, DDX42, CCDC47, TRIM56, HECTD1, UBP1, MAT2A, ATP11A, EPB41, PRSS21, MTMR4, YTHDC1, CBX5, C2CD2L, ZBTB4, POLR2A, TUBA1B, DDX39B, RNF111, LIN28B, SF3B4, PTPRN, TCFL5, NUCLEOLIN, STAG2,
KLF6, JUN, ETFRF1, DNAI7, NUP210, VAPA, PPM1H, NEK5, FOXN2, BFAR, IFT81, TRIM24, MARK2, UBE2Q1, SLC3A2, CUL4B, YARS1, S100PBP, EIF5A2, PUF60, RABEP2, LRP10, ANK1, ZNF639, PAXIP1,
NRSN2, SPIRE2, BCL9, MID1IP1, ZMAT1, SWI5, GOLGA2, POLR2J, ATF3, KDM7A, SUSD1, ITGA2B, TEX10, RPL15, NKIRAS1, DUSP1, LOC730098, TGFBR3, TMED4, SLC30A5, GLUD2, ROCK2, METTL23, JMJD6, DRC8,
RNF19A, AP2A1, SH2B1, RTN4, RTN2, ZC3H7A, XIAP, UBXN7, ZNF280A, PURB, PTPN7, GBA1, PGP, SEC31A, STIP1, UBTF, DCAF8, ARID1B, TSNAXIP1, RANBP10, ARRB1, PUS1, MYL6B, KPNB1, TRIM28
